Transcription factor: ztf-11 (Zinc finger protein ztf-11)
Species: Caenorhabditis elegans
Database: TFLink, small- and large-scale evidence

Targets (289):
ahsa-1, akap-17A, alg-2, alg-5, algn-13, algn-14, apb-1, arf-6, ari-1.4, arv-1, ash-2, atad-3, atp-5, atx-2, bag-1, bmy-1, cap-2, cav-2, cbp-1, ccdc-47, cct-1, cct-7, cct-8, cdc-48.1, cdk-9,
ced-5, ceh-38, cept-2, cest-5.1, cfim-1, cJTB-like, cki-2, clec-53, cnk-1, coa-3, col-71, copz-1, cox-5A, cox-5B, cox-6A, cox-6B, cpf-2, cpn-3, cpsf-1, cpt-2, crt-1, cwc-15, cyc-2.1, cyn-10, cyn-4,
cyn-5, czw-1, dad-1, ddp-1, dhhc-4, dhs-1, dnj-14, dnj-19, dnj-28, dnj-29, dnj-9, dnsn-1, dpm-3, drr-2, dvc-1, ears-2, ech-5, eef-1A.1, eel-1, efhd-1, egg-5, egl-30, eif-3.B, eif-3.C, eif-3.D,
eif-3.E, ekl-4, ekl-6, elpc-4, emb-1, enu-3.1, erfa-3, exoc-7, exos-9, fbxb-58, fbxc-44, fipr-17, fld-1, ftt-2, fubl-2, gei-6, gfm-1, glit-1, gly-13, gly-5, gly-9, gmps-1, gna-1, gob-1, gpap-1,
gtsf-1, hach-1, haf-3, haf-6, hcp-6, hda-11, his-1, his-2, his-24, his-3, his-4, his-48, hmg-6, hpr-9, hsp-1, hsp-110, hsp-3, hsp-60, hsp-90, hsr-9, hxk-2, icd-2, idhg-1, ifet-1, iff-2,
ile-2, ima-1, ins-39, jtr-1, kbp-4, krr-1, larp-1, lcmt-1, ldp-1, lem-2, let-630, lig-4, lin-35, lin-53, lin-54, lin-9, lmtr-3, lron-10, lsy-13, malt-1, math-33, mcm-10, mdt-19, mdt-8, mel-46,
metl-1, mex-1, mff-2, mib-1, mig-22, mig-5, mlcd-1, mog-4, mppb-1, mrck-1, mre-11, mrg-1, mrpl-18, mrpl-28, mrps-28, mrps-35, mrt-2, mtcu-2, mtss-1, mys-1, nasp-2, nhl-2, nhr-47, nmad-1, npp-6,
npp-8, nra-2, nrde-2, nspc-17, ntl-2.1, osgl-1, otub-2, pak-2, par-2, pdi-3, pdi-6, pfd-1, pfd-5, piit-1, pinn-1, plrg-1, pola-1, pph-4.1, pptr-2, prp-19, ptrn-1, puf-9, rab-18, rab-7, rae-1,
rbbp-5, rbd-1, rfc-4, rict-1, rnf-121, rom-4, rpa-2, rpl-11.2, rpl-12, rpl-15, rpl-18A, rpl-3, rpl-35, rpl-37A, rpl-41.2, rpl-7A, rpn-3, rps-12, rps-15, rps-19, rps-20, rps-23, rps-24, rps-26, rps-28,
rps-3A, rsl-24D1, rsp-8, sas-4, sas-5, scc-2, sco-1, sec-15, sec-61.B, sec-61.G, serp-1.1, set-16, set-2, set-21, ska-1, ska-3, slc-25A42, smc-3, smg-2, smu-2, snr-4, spcs-2, spd-1, spd-5, spe-39,
spe-48, spn-4, sqd-1, sre-1, sre-23, ssup-72, sto-4, sup-35, supr-1, sws-1, swsn-3, tag-124, tag-340, tag-72, tasp-1, teg-1, thoc-5, tim-1, tmem-107, tos-1, tpp-2, trap-2, trap-3, tre-1, ttc-7,
tub-2, tufm-2, uba-5, ubql-1, ufd-3, uggt-1, unc-85, usp-39, vig-1, vps-51, wdr-5.3, wip-1, wrm-1, zipt-9
